# GOBP_NEGATIVE_REGULATION_OF_MITOCHONDRIAL_FUSION

Organism: Homo sapiens
Source: MSigDB 2026.2.Hs, GO biological process

negative regulation of mitochondrial fusion

Members (10):
ADCK1, BNIP3, HUWE1, MISO1, MTFP1, MUL1, OMA1, PRKN, TFRC, VAT1

Exact source: GO:0010637
